naphazoline
Homo sapiens, DSigDB

Evidence: ChEMBL activity

Targets (1):
- CYP2D6 (cytochrome P450 family 2 subfamily D member 6 (gene/pseudogene)): Potency 7943.3 nM; AC50 7943.28 nM
